Organism: Drosophila melanogaster
Source: UniBind robust binding sites
Method: ChIP-seq peaks with a well-placed motif match, within 500 bases of a transcription start site

Genes with a site, most supported first (1850):
Ir21a, INE-1{}1751, lncRNA:CR46254, dbr, lncRNA:CR45340, galectin, Sam-S, asRNA:CR44969, ovm, Pus10, ND-15, CG3436, CG17075, CG4297, Clp, PGAP2, CG14339, PolrMT, CG7420, RFeSP, CG17660, mRpL48, Rim2, CG17646, c-cup,
Wdr62, tRNA:Gln-CTG-2-5, AIF, papi, Sec24CD, Rab5, Axud1, CG18641, CG9886, ND-B17.2, Arpc5, Drp1, Prosbeta4R2, Trf4, Hrs, Pgk, Snx21, aph-1, colt, HINT1, Syt1, CG2991, Rbp9, Ts, Rrp1,
gammaTub23C, Chd1, CG17261, snRNA:LU, toc, ND-B14.5B, tRNA:Ser-AGA-2-4, CG31698, lncRNA:CR45338, GramD1B, CG31952, CG2772, Cog3, Sec5, sob, IM33, CG43707, bowl, CG15435, mRpL27, ine, dpy, betaggt-I, mRpL24, l(2)05714,
mRpL28, S2{}309, Rpn11, CG4230, Msp300, INE-1{}5017, TpnC25D, Nin, Bub1, cype, lncRNA:CR31647, Vps52, Elp4, tomb, Acp26Aa, lncRNA:CR44579, eIF4A, Pfas, mir-966, FBtr0304482_df_nrg, FBtr0472778_df_nrg, ND-51, CG13994, Arpc4, HemK1,
COX5B, CG34345, cup, CG13771, CG34310, Nhe3, l(2)k09022, Hrb27C, Atac1, Hmgcl, Coprox, sip2, Ugt307A1, Pvf3, CG4497, mEFG1, muc, lncRNA:CR46535, Myo28B1, Brd7-9, CG7149, Tg, Glyat, CG7367, CG43394,
PAPLA1, SLC5A11, lncRNA:CR44120, Btk, CG7781, CG13390, CG17294, CG13392, Rcd4, mRpL51, Uba4, tRNA:Asp-GTC-1-5, tRNA:Asp-GTC-1-4, 297{}327, Glt, asRNA:CR44992, Hnf4, raw, LManV, Argl, CG13101, CG9568, CG32982, Cks30A, Fbp2,
numb, jp, brwl, lncRNA:CR44149, gcm2, lncRNA:CR46208, CG4364, Taf11, und, IP3K1, CG4592, CG42367, CG4619, Datp, lncRNA:CR45949, CG13126, CG4709, CG4658, CG5846, RpL13, Dref, Spn31A, bsk, Mulk, Ufd4,
nmd, CG5390, CG4968, CG5381, Cox10, SamDC, dpr19, mRpS7, asRNA:CR45789, Mdh1, Lrr47, Fatp1, lncRNA:CR44580, CG45690, asRNA:CR44181, porin, SmydA-3, aurB, Stam, CG16743, ATPsynG, SCAR, Ca-beta, ab, cana,
CycY, Tom70, CG6770, lncRNA:CR44589, Pex19, atilla, SC35, bun, CG5776, spict, CG15484, CG6180, lncRNA:CR45461, Sirt1, DnaJ-H, snRNA:U2:34ABb, kek4, CG9426, mRF1, snRNA:U5:34A, snRNA:U2:34ABc, CG44085, CG31729, ND-B22, ics,
CG18507, CAH1, PolG2, GatC, Adh, Adhr, ck, lncRNA:CR43853, yuri, Cul3, CG18480, ND-B17, lncRNA:CR44868, PRL-1, CG46309, c(2)M, chif, Idgf1, CG5888, CG5953, CG31808, ChLD3, BuGZ, ppk17, Mhc,
Cyt-b5-r, Ugt37D1, CG6012, lncRNA:CR43858, osi, CLIP-190, GCS2beta, CG5131, Oli, lncRNA:CR44410, CG5758, lncRNA:CR44901, Ntf-2r, bsf, CG10376, Ugt36D1, mRpL13, CG10602, lncRNA:CR44739, CG15172, hopper2{}3972, CG31800, mib2, amd, CG10561,
Phb1, CG17544, Pax, lncRNA:CR45722, Hasp, COX4, bwa, La, RtGEF, 1360{}4718, lncRNA:CR43607, lncRNA:CR44980, lncRNA:CR45360, INE-1{}4788, snoRNA:Me28S-C2645a, Uhg3, Cen, CG2617, Hr38, Fs(2)Ket, dia, CG9331, Itgbn, CG9265, mAcon1,
CG43345, CG43346, CG8679, Mondo, Tsp39D, roo{}501, 1360{}502, CG2201, INE-1{}2257, FB{}4834, lncRNA:CR43148, INE-1{}4739, lncRNA:CR44917, INE-1{}5525, INE-1{}5526, INE-1{}5527, CG34173, CG3651, I{}6055, CG42748, Clamp, lncRNA:CR44809, 1360{}1967, INE-1{}2293, RpL21,
Slmap, lt, cta, lncRNA:CR46450, Tim23, rl, BckdhB, MFS17, 1360{}3653, Dm88{}3766, INE-1{}4331, INE-1{}4334, INE-1{}4388, INE-1{}4391, INE-1{}4394, Rt1c{}5065, gypsy2{}5194, CG14464, INE-1{}4436, gus, lncRNA:CR43256, d4, INE-1{}4262, INE-1{}4263, INE-1{}4273,
INE-1{}5083, INE-1{}5129, INE-1{}5135, INE-1{}5137, CG34200, CG7791, Gp210, INE-1{}5755, Fmo-2, CG15908, chk, CG45092, Mccc2, koi, Spn42De, Tsp42En, Tsp42Er, tRNA:Thr-AGT-1-2, Spn43Ab, Adk3, CG11145, CG30503, CG17985, CG30491, Rdh1,
INE-1{}3072, CG46385, asRNA:CR45108, Cul1, CG12159, INE-1{}3117, PIG-X, Septin5, nito, ACC, coil, Socs44A, Rs1, CG30373, mir-986, FBtr0304480_df_nrg, FBtr0472801_df_nrg, Mal-A3, Mal-A5, Cyp6a15Psi, CG42326, beta3GalTII, Gle1, stmA, FANCI,
FBgn0033356, FBgn0053199, lncRNA:CR44284, CG8026, CG45085, Gnptab, Cyp4p3, CG34141, l(2)03659, wun, prel, Smyd4-1, Urod, CG1902, GstT2, lncRNA:CR44070, sqa, CG1648, Lsm11, Marc, peo, S{}792, rooA{}3681, CG12744, INE-1{}3636,
CG1513, tea, Etf-QO, asRNA:CR46453, lncRNA:CR46455, COX7C, mRpL42, scaRNA:MeU1b-A234, snoRNA:Or-ACA6, Pfk, gem, CG46319, lncRNA:CR46322, Prx6c, CG12895, Cyp49a1, whd, lncRNA:CR43605, Hao, ND-B14, CG9062, CG13220, Obp47b, CG7741, kappaTry,
CG9003, CG34228, Twdlbeta, rho-7, CG8298, Mppe, pds5, CG8854, Den1, CG8501, Cpr49Ae, s-cup, CG8818, CG8569, Galphaq, CG45086, CG8778, ZnT49B, nemy, ox, Dgkepsilon, AspRS, Lfg, TppII, ND-MWFE,
AQP, CG4627, CG4679, GstE14, CG42319, ATP8A, arr, mip120, Nadk1a, Roe1, snoRNA:Psi28S-1153, snoRNA:2R:9445410, snoRNA:2R:9445205, fl(2)d, CG13339, Echs1, CtsL1, Rpn13, CG42806, PheRS-m, Hsc70-5, beta4GalNAcTA, CG8617, lncRNA:CR45277, INE-1{}5641,
Rpn6, ave, CG10151, ND-B15, CG33506, Cyp6a22, Pcf11, INE-1{}5657, Cyp6a23, Cyp6a20, Kank, pcs, CG7639, mRpL41, Hex-C, Xpc, Arf6, dup, SRPK, eIF2Bgamma, Poxn, CG8249, Gpo1, Strn-Mlck, ATPCL,
Tmem131, Asph, lncRNA:CR45993, Lis-1, CG8441, clu, mrj, CG7798, CG7755, CG9068, INE-1{}4501, asRNA:CR43728, Hmgs, CG4945, CG5065, Idgf6, Sod2, RalGPS, CG15919, lncRNA:CR43650, lncRNA:CR44467, CG6472, Pkc53E, CG6665, CG9010,
CG30460, GstS1, Prosalpha5, CG6550, Mtap, EDTP, MESR4, UQCR-6.4, CG42239, CG14483, asRNA:CR45275, P32, Sema1b, rdgBbeta, CG4984, fab1, CG33981, Ubc10, CG5033, roo{}850, lncRNA:CR44417, CG5767, CG34005, stau, CG18538,
GstE5, Pepck1, CG45087, Rgk2, mRpS28, CG5323, Gint3, CG42306, Sik3, mir-4982, FBtr0309596_df_nrg, FBtr0309597_df_nrg, Jabba, asRNA:CR43964, Phb2, CG15097, CG15082, CG15098, CG15083, CG10737, wbl, Fak, betaTub56D, par-1, tRNA:Glu-TTC-1-3,
CG34198, tRNA:Lys-CTT-1-11, CG8654, tRNA:Arg-CCT-1-2, CG10444, CG11788, Mpcp1, CG11200, CG8929, CG13436, lncRNA:CR44660, CG43668, ND-B14.7, CG15653, mRpL54, Treh, ktub, Hmg-2, Isha, Lapsyn, CG9752, Arms, lncRNA:CR44725, ND-B12, PIG-M,
NC2alpha, CG42379, CG42380, CG42381, CG10307, BaraC, CG34204, CG34370, CG3045, Fbxo42, snoRNA:Me18S-C1968, wdp, lncRNA:CR44757, mRpS29, CG4610, Cdk9, bonsai, CG2852, CG30269, CG30273, blw, CNBP, CG9849, CG42694, RabX1,
mi, wmd, levy, Eglp4, St3, TBPH, asRNA:CR44806, Galphas, CG13566, Fmo-1, Alas, Obsc, Ak2, Mlp60A, CG16786, CG43775, CG43776, CG43777, Zfrp8, tamo, speck, mRpS17, CG11406, slbo, Letm1,
Nurf-38, uri, ATPsynF, CG3548, Cyp9c1, ND-19, CG30161, SiaT, mdg1{}885, CG3894, CG12848, NKAIN, asRNA:CR43466, CG9083, CG2765, Phk-3, INE-1{}3900, INE-1{}3906, INE-1{}3908, Pdk1, lncRNA:CR45805, Mtch, CG34140, Mkp, Tudor-SN,
mRpL17, miple2, CG1233, Cdc5, lncRNA:CR42719, lncRNA:CR44514, trio, CG13912, mwh, galene, CG9192, tfc, Nt5a, Ctr9, Myo61F, ND-ACP, CG2211, indra, tRNA:Glu-CTC-3-8, tRNA:Glu-CTC-3-9, CG12091, pns, Pcyt1, CG12099, Pex10,
CG7879, Tmep, ABCB7, CG33230, Srrm234, CG7991, Gk2, CG13921, Dhc62B, Cpr62Ba, dsb, tRNA:Cys-GCA-2-1, CG5704, yellow-g2, Svil, CG12182, CG16985, CG1246, Mrtf, mRpS35, tRNA:Lys-CTT-1-13, tRNA:Cys-GCA-1-4, Cht7, promL, BtbVII,
CG15812, ND-30, Strip, Gtpx, CG32264, ntc, IntS10, Scsalpha1, Awh, Fie, snRNA:U11, Gr63a, CG10866, Gr64f, Ugt305A1, Gad1, CG14989, CG14995, nab, Teh3, CG43367, CG15012, Fdx2, mRpS6, CG32240,
nAChRbeta1, LeuRS-m, Dhc64C, Gdap1, Dhrs4, shep, tRNA:Ser-AGA-2-5, ScsbetaG, sif, CG10576, sncRNA:CR43603, Pmi, PGRP-LD, Cralbp, CG32407, Egfrap, CG13295, CG6610, Cpr65Ay, LanA, BG642312, CG42714, sfl, CG10077, CG9948,
Acbp3, CG8620, CG14829, BHD, mus312, mrva, CG42307, Rac2, CG7506, Ank2, tRNA:Ala-AGC-2-1, bip1, tRNA:Leu-CAG-1-6, CG7550, mRpL36, ERR, eIF4E3, cert, CG7182, GAPcenA, Idh, Cbl, se, ergic53, CG5989,
Zasp66, Cdc6, lncRNA:CR44526, Cp18, Fhos, Mcm7, CG43783, orb2, mRpL12, ValRS-m, Argk1, nwk, CG4476, PGRP-LC, CG44838, CG42673, LanB2, vsg, ATPsynB, CG6749, mir-4986, FBtr0309646_df_nrg, FBtr0309647_df_nrg, Ae2, Zasp67,
CG43897, scramb1, Rbfox1, ND-13B, OXA1L, klu, lncRNA:CR44547, CG6321, Mocs1, CG32071, INE-1{}2233, Sod1, FoxK, lncRNA:CR44720, CG7394, Mob2, Duba, CG42832, Muc68Ca, Apt1, mir-3642, FBtr0309670_df_nrg, FBtr0309671_df_nrg, Dph1, Bmcp,
CG5946, CG11597, prc, ND-SGDH, Nrx-IV, lncRNA:CR45824, Ncc69, SCaMC, CG33725, CG10660, lncRNA:CR45681, CG10657, Tsf2, CG34242, Klc, CG10984, Hip1, CG12520, CG11267, lncRNA:CR45157, lncRNA:CR43913, lncRNA:CR44555, lncRNA:CR44557, CG14107, CG10089,
CG7924, fz, Mpcp2, ome, Plp, GlyRS, Msh6, Prp31, CG6878, INE-1{}3332, CG7255, CG12355, dop, DCP2, CG18081, CG17032, FBtr0309724_df_nrg, CG5151, INE-1{}3441, Hsc20, CG13048, mRpS34, Cpr72Ec, Agpat4, Agpat3,
Mipp1, UQCR-C2, CR18217, Arts, Su(P), CG4101, copia{}1016, lncRNA:CR45179, sina, Rh4, Lmpt, Exn, Fit2, Rbp6, Afg3l2, HB{}3969, QIL1, UQCR-Q, CG46525, CycT, CG32182, Adgf-A, Adgf-A2, CG32187, CG5567,
CG7430, TrpRS-m, Eip75B, INE-1{}4565, CG13698, mRpS26, GNBP2, GNBP1, Cyp12c1, ftz-f1, lncRNA:CR45939, Cat, Indy, snoRNA:Psi28S-2566, CG3902, SmydA-2, Sfxn2, MESR6, mRpL21, rept, nes, asRNA:CR45210, CG14085, lncRNA:CR44676, CG9231,
CG9330, ash1, Taf6, lush, CG9372, Lon, PIG-F, Gbeta76C, CG8765, Ccdc58, CG34116, roo{}1055, Ac76E, CG7328, CG42674, Clc, CG17233, CG6951, SCCRO4, Spn77Ba, asRNA:CR43875, CG5618, fbl, mRpL15, CtIP,
Tdh, CG42764, FBgn0036999, ND-39, Pss, INE-1{}5846, BS{}5861, CG13252, CG4074, CG4186, Pka-R1, CR33283, INE-1{}5915, Ilk, Trmt112, CG43218, rgn, Cdk12, COX8, Wnk, CRIF, Als2, CG11248, lncRNA:CR45957, P5CDh1,
Srpk79D, lncRNA:CR45964, CG11438, CG11426, CG11404, INE-1{}2209, Jhbp6, CG14450, CG11367, SPoCk, jim, asRNA:CR43426, CG33170, Arf1, asRNA:CR45969, mir-9388, INE-1{}2746, INE-1{}4001, FBtr0445496_df_nrg, FBtr0445497_df_nrg, alpha-Cat, INE-1{}4070, ND-MLRQ, mir-4942, INE-1{}4071,
FBtr0309730_df_nrg, Cr1a{}5902, G5{}1777, G5A{}5879, Spf30, CG17698, INE-1{}2325, CG40045, mRpS5, Set1, MED21, UQCR-11, CG40228, CG41128, Gfat1, INE-1{}3016, DhpD, TwdlU, CG34305, TwdlF, TwdlG, cpx, Suv3, INE-1{}3668, INE-1{}3669,
Cr1a{}3734, Sfxn1-3, lost, lncRNA:CR45187, rooA{}1191, CG31522, asRNA:CR43629, CG31523, CG9775, smash, BS{}4517, lncRNA:CR44923, Nep2, tacc, mir-9384, FBtr0445445_df_nrg, FBtr0445446_df_nrg, ctrip, Gnf1, lncRNA:CR43635, HMS-Beagle{}1214, INE-1{}5161, POLDIP2, mRpL44, CG31550,
INE-1{}5230, CRMP, kra, CG12170, CG31548, CG1239, jockey2{}5718, Sec20, dgrn, CG1213, ECSIT, disp, CG2017, Rm62, lncRNA:CR44929, Vha14-2, Osi6, Osi14, Zif, Neurochondrin, lab, Ccp84Ab, Antp, lncRNA:CR44933, asRNA:CR45908,
Ref1, lncRNA:CR45906, sas, asRNA:CR45909, INE-1{}1789, alpha-Est7, CG18747, wtrw, mRpS9, Prat, CD98hc, PIG-H, CG2747, CG11035, unc-45, CG43060, tRNA:Arg-ACG-1-8, tRNA:Arg-ACG-1-7, tRNA:Arg-ACG-1-6, CG9626, mRpL1, Ctr1B, Arl2, COX7A, DppIII,
CG11737, mRpS18A, CG31460, tRNA:Tyr-GTA-1-5, tRNA:Tyr-GTA-1-4, CG8032, Pif1B, Pif1A, ScsbetaA, CG11975, E(var)3-9, CG31100, pum, Stalker{}1277, Srr, mura, RnpS1, lncRNA:CR42549, CG9386, BckdhA, CG9393, CG9399, Kap-alpha3, Son, Scm,
Dhc1, Pnn, PpD3, CG12948, Rpt3R, Alg12, Glut4EF, CG5359, Mical, CG12811, ohgt, Fancl, CG33630, asRNA:CR45205, lncRNA:CR45054, mir-277, Best1, CG6293, Irp-1B, CG6345, pug, CG31278, Rbp1, mRpL37, CG14687,
CG42394, Ugt35A1, CG6689, CG17726, CG17734, CG5214, mRpL40, Irbp, mgr, sals, dpr5, sea, CG6813, CG18764, CG18765, prd1, HisCl1, COX5A, glo, CG12213, GC1, KLHL18, GCC185, CG4830, GstD10,
Pp1-87B, Srlp, Desat1, lncRNA:CR46351, Gnmt, kar, Past1, CG7381, pic, 2mit, lncRNA:CR45109, wntD, Droj2, mRpS21, GILT1, sqd, kmr, CG42375, CG9288, lncRNA:CR45590, rdx, Npc2b, CG12402, Abi, twf,
140up, Polr2B, MetRS-m, Afti, ATPsynE, HtrA2, mRpL11, CG7987, CycC, UQCR-C1, Nup93-2, CG3817, Glys, Mf, Kpc1, CG42542, Art3, mRpS10, ATPsynO, CG14864, Zip88E, Cp190, CG4338, Tm1, l(3)neo43,
CG14866, mRpL9, SerRS-m, Atg4b, Hibch, Ccm3, CG6136, Atx2, mir-13b-1, mir-2c, mir-13a, FBtr0304170_df_nrg, FBtr0304297_df_nrg, FBtr0304397_df_nrg, FBtr0472713_df_nrg, FBtr0472714_df_nrg, FBtr0472761_df_nrg, AOX1, AOX3, ND-23, Hmt-1, CG5478, blp, srp, lncRNA:CR44133,
pnr, Mic26-27, CG5916, CG6006, asRNA:CR43472, bor, mRpS33, CSN5, CG42232, Sdhaf3, CG14892, CG10340, CG17560, Fas1, CCT3, CG10324, modSP, INE-1{}5717, Ubx, CG8907, Ns1, mRpS11, cher, lute, sds22,
Brf, CG44090, Prx3, CG14327, tRNA:Thr-AGT-1-5, tRNA:Ala-AGC-2-7, INE-1{}4732, CG43102, htl, Prx5, CG7208, Arp5, CG7988, CG7183, Mdh2, CG7675, Vha100-4, CG10864, CG31229, Epg5, CG7720, CG14292, gukh, cdi, nanos,
CG11779, lncRNA:CR43451, CG3734, CG6231, ort, Naam, tRNA:Ala-AGC-2-11, Regnase-1, cic, CG5180, DPCoAC, Syp, RpS30, tRNA:Thr-CGT-1-3, Calx, CG5697, Dhc93AB, Mvl, RhoGAP93B, Bdbt, CG5793, slmb, ETHR, CheB93b, CG31343,
CG31198, lncRNA:CR45632, FBgn0083984, dnd, CG6678, Idh3b, Mitofilin, CG13862, INE-1{}1744, tRNA:Ser-GCT-2-5, tRNA:Ser-GCT-1-1, CG13850, pinta, CG5377, CG31156, mRRF2, mRpL45, loco, wake, CG17141, CG7029, lncRNA:CR43654, Tpl94D, Or94b, Nha2,
CG34375, Irk1, Pex11c, ATPsynCF6, Sec13, CG10183, CG10184, asRNA:CR43903, CG10252, Gba1b, Hrd3, PTPMT1, CG13601, Miro, Rox8, CG5986, Pisd, CG6000, lncRNA:CR44097, Sec10, Kal1, Slimp, Apc2, mRpS24, lncRNA:CR44092,
lncRNA:CR45217, Orct, asRNA:CR46093, Ms, CG13625, mld, CG31126, Ppox, lncRNA:CR45650, CG5805, Doc{}1419, CG11771, Hr96, EMC6, CG31300, CG4553, MED28, XNP, CG5116, CG42488, gro, lncRNA:CR46060, lncRNA:CR46062, Ald1, CG5500,
CG14253, CG46313, pll, TfIIA-L, Hmu, bigmax, Gr98d, CG5611, Mtl, tau, unc80, mino, NSD, BOD1, Moca-cyp, asRNA:CR46105, mIF2, Nepl18, Nepl21, CG33203, Doa, Pdhb, Atg14, Vha100-1, dgt6,
CG11899, Brd8, Cisd2, Dr, CG1907, ATPsyngamma, yata, kay, Etfb, CG7789, CG15525, CG11504, RpL32, CG7943, Rpp14a, CG7950, CG9747, CG9737, Fer2LCH, Fer1HCH, tmod, CG9717, Npc2h, zfh1, Chchd3,
ATPsynC, PNPase, nyo, CG1635, Mnat9, CG1792, CG11550, ttk, CG2187, Smvt, asRNA:CR33945, lncRNA:CR43436, Acf, Mccc1, RhoGAP100F, lncRNA:CR45556, heph, pan, Ank, CG1674, NfI, lncRNA:CR44023, INE-1{}5350, INE-1{}5352, PMCA,
INE-1{}5363, INE-1{}5542, INE-1{}5913, Asator, Tdg, lncRNA:CR43958, ND-49, INE-1{}1906, gw, bt, INE-1{}2683, INE-1{}5408, eIF4G1, INE-1{}2897, toy, INE-1{}3346, ATPsynbeta, CG11076, apolpp, INE-1{}3410, Cals, CG33521, INE-1{}3966, Dyrk3, Cadps,
CG17636, RhoGAP1A, tyn, INE-1{}4647, CG42376, INE-1{}5241, sc, CG17896, asRNA:CR44891, elav, CG4293, Vsp37A, CG13365, su(sable), INE-1{}5267, INE-1{}5271, CG5254, lncRNA:CR44965, RpL22, lncRNA:CR44966, CG3699, CG3655, CG11398, Naa30A, MTPAP,
Ivk{}1704, CG3719, Lrpprc2, CG14787, CG14777, CG14778, hfw, CG3740, CG32809, a6, Adar, INE-1{}5464, CG14803, Pex5, Coa8, CG4199, Rtca, CG16903, Unc-76, D2hgdh, Cyp4d1, CG3630, ND-B14.5A, Cyp4ae1, CG17776,
mRpL14, CG2841, sgg, Spg7, dnc, CG12535, FB{}43, HLH4C, mRpL30, jockey{}50, CG44774, spoon, lncRNA:CR45517, CG4119, Sirt4, cv, PGAP1, CG33080, CG15771, asRNA:CR45528, MAPk-Ak2, CG42699, Usp30, CG16721, Grip,
Tsp5D, Efr, Spx, Rbcn-3A, CG12219, CG3842, ND-B16.6, kdn, swa, Marf, Agxt, ND-ASHI, Fum1, Pink1, lncRNA:CR43496, sov, CG3040, ogre, bou, cm, sloth1, sloth2, CG2059, unc-119, Rab39,
Tom40, Acat1, ND-MNLL, p115, CG45089, orion, sn, fs(1)h, GIIIspla2, Traf6, Trxr1, sni, ND-75, Miga, CG1440, org-1, CG15347, HB{}86, PIP82, Trf4-1, spirit, CG12075, Moe, Uros1, Nost,
asRNA:CR45538, CG7766, fh, His3.3B, NdufA3, INE-1{}4700, mgl, lncRNA:CR45541, Gga, Hecw, Ptpmeg2, lncRNA:CR42657, CG9686, INE-1{}5275, lncRNA:CR45602, ATPsyndelta, asRNA:CR45629, Neb-cGP, spri, X11Lbeta, sesB, sbr, CG1637, Hsp60A, Dlic,
rtv, INE-1{}5882, Kap3, CG34348, hop, Tim8, dlg1, CG43155, CG11696, p24-1, CG1840, sicily, LIMK1, CG1824, CG4004, lncRNA:CR44619, Coq8, Flad1, CG32645, Coq5, mew, CG1998, up, tth, Tango2,
CG11158, tRNA:Arg-TCG-3-2, tRNA:Arg-TCG-3-3, tRNA:Arg-TCG-3-4, CG12480, CG11674, mRpL38, mud, mRpS25, INE-1{}2999, sbm, Flo2, ND-B18, Dbct, RpL37-1, gce, asRNA:CR44429, Top1, HDAC6, CG9114, CG11655, CG8128, CG9240, MagR, CG12379,
CG11679, CG8206, mRpL3, mRpS30, CG15602, sordd2, Chc, lncRNA:CR32582, INE-1{}3538, sun, CG16952, Stim, ND-20, exd, Nipsnap, Tob, kat80, UQCR-14, Cyp1, CG9921, U2af50, PIG-Q, nonA, CG9992, CG4239,
mei-41, TH1, CG13014, RpS19a, Rok, lncRNA:CR46147, CG9676, CG4829, CG4928, lncRNA:CR44754, Ubr1, Chchd2, baz, CG43658, ND-24, corolla, Ucp4A, RhoGAP16F, Frq1, CrebB, Nt5b, Ggt-1, CG18259, CG6961, S6KL,
bnb, htk, INE-1{}4976, shop, CG7990, Hs3st-B, out, jockey{}171, Naa15-16, mRpS14, pcm, ND-18, car, Grip84, Tim9b, Pstk, COX6B, CG18809, CG33932, Rpp20, parvin, asRNA:CR45501, Hers, CG9581, CG9578,
CG15456, CG1695, Abca3, anox, SLIRP1, fliI, tty, slgA, INE-1{}1982, GCS2alpha, INE-1{}2002, DIP1, CG14621, Usp2, CG14613, invader1{}3257, CG14618, l(1)G0196, mir-2491, H{}2456, FBtr0304314_df_nrg, FBtr0472830_df_nrg, fog, su(f), CG17162

Transcription factor: Pdp1 (PAR-domain protein 1)
